DGIdb Drug Targets 2026
Organism: Homo sapiens
Source: Harmonizome
Sets of proteins targeted by drugs by data aggregation

## (N)METHANOCARBA-UTP
Genes: P2RY4

## SUSOCTOCOG ALFA
Genes: F8

## BAY-6672
Genes: PTGFR

## TAFLUPROST ACID
Genes: PTGFR

## LS-104
Genes: JAK2

## MOTILIN-(1-12) (HUMAN)
Genes: MLNR

## SNAP 398299
Genes: GALR3, GALR2

## COMPOUND 1 [PMID: 37741852]
Genes: GPR61

## GC-376
Genes: CAPN1, CTSL, CTSK

## COMPOUND A34 [PMID: 35635004]
Genes: FGFR4

## [125I]SB258585
Genes: HTR6

## MERTK INHIBITOR 11
Genes: MERTK, TYRO3

## COMPOUND 14K [PMID: 21982499]
Genes: CSNK1G3, PIM2, PIM3, PIM1, FLT3

## SYNTHETIC CONJUGATED ESTROGENS, B
Genes: ESR2, ESR1

## AUTOLOGOUS ANTI-BCMA-CAR-TCRZ/4-1BB-EXPRESSING T-LYMPHOCYTES CART-BCMA
Genes: TNFRSF17

## K-252A
A organic heterooctacyclic compound that is a potent inhibitor of protein kinase C and is isolated from Nocardiopsis sp K-252a (Chemical Entities of Biological Interest Ontology, CHEBI_43616)
Genes: LATS1, NTRK1, CHRM1

## ONO-TR-772
Genes: KCNK10

## LUTETIUM LU 177 VIPIVOTIDE TETRAXETAN
Genes: FOLH1

## ALVAC VACCINE
Genes: EPCAM

## MOTILIN-(2-22) (HUMAN)
Genes: MLNR

## PILOCARPINE NITRATE
Genes: CYP3A4

## 1-HYDROXY-4-ETHOXYBENZENE
Genes: NFE2L2

## AV-412 FREE BASE
Genes: YES1

## BMS-986166
Genes: S1PR1

## [125I]ET-1 (HUMAN, MOUSE, RAT)
Genes: EDNRB, EDNRA

## A(C10/15S)INSL3
Genes: RXFP2

## ISOPENTENYL PYROPHOSPHATE
Genes: MVK, TRPV3, FDPS

## LARIXYL ACETATE
Genes: TRPC7, TRPC6

## COMPOUND 3F [PMID: 12238936]
Genes: FDFT1

## LEVOPROPOXYPHENE NAPSYLATE ANHYDROUS
Genes: OPN4

